Compound: YM298198
Species: Homo sapiens
Database: Probes & Drugs

Targets (4):
- HPGD (15-hydroxyprostaglandin dehydrogenase): biochemical pActivity 5.05
- ALDH1A1 (aldehyde dehydrogenase 1 family member A1): biochemical pActivity 4.55
- MAPT (microtubule associated protein tau): biochemical pActivity 4.45
- GRM1 (glutamate metabotropic receptor 1): allosteric modulator; biochemical pActivity 6.92
